Organism: Homo sapiens
Source: Gene Ontology annotations
Aspect: molecular function
Evidence codes: IDA direct assay; IPI physical interaction

Genes annotated directly (4):
- VCP (valosin containing protein): enables, IPI with ComplexPortal:CPX-132 PMID:21636303
- USP13 (ubiquitin specific peptidase 13): enables, IDA (has input BAT3 complex) PMID:24424410
- SGTA (small glutamine rich tetratricopeptide repeat co-chaperone alpha): enables, IPI with UBL4A (occurs in cytosol; occurs in membrane) PMID:23246001
- AMFR (autocrine motility factor receptor): enables, IPI with ComplexPortal:CPX-132 PMID:21636303; IDA PMID:24424410

GO term: BAT3 complex binding
Binding to a BAT3 complex.
Identifier: GO:1904288
Synonyms: Bag6 complex binding; BAG6-UBL4A-TRC35 complex binding
Parent terms: is a protein-containing complex binding
